# regulation of centromeric sister chromatid cohesion

Organism: Macaca mulatta
Source: Gene Ontology annotations
Aspect: biological process
Evidence codes: IBA biological aspect of ancestor; IEA electronic annotation

Any process that modulates the frequency, rate or extent of sister chromatid cohesion in the centromeric region of a chromosome.

Genes annotated directly (2):
- AXIN2 (axin 2): involved in, IBA; IEA
- CTNNB1 (catenin beta 1): involved in, IEA

Further genes annotated to more specific terms (2):
BUB1 NAA10

Identifier: GO:0070602
Synonyms: regulation of sister chromatid cohesion at centromere
Parent terms: is a regulation of sister chromatid cohesion
Regulates: regulates centromeric sister chromatid cohesion
Child terms with annotated genes: regulation of maintenance of mitotic sister chromatid cohesion, centromeric (2)
